microRNA set: cholesterol homeostasis (GO:0042632)
Species: Homo sapiens
Database: miEAA, GO Annotations mature

microRNAs (14):
hsa-miR-34a-5p, hsa-miR-182-5p, hsa-miR-19b-3p, hsa-miR-208a-3p, hsa-miR-33b-5p, hsa-miR-128-3p, hsa-miR-185-5p, hsa-miR-148a-3p, hsa-miR-27b-3p, hsa-miR-590-3p, hsa-miR-30c-5p, hsa-miR-132-5p, hsa-miR-144-3p, hsa-miR-302a-3p
